Organism: Homo sapiens
Source: Harmonizome dataset CTD Gene-Chemical Interactions
Set type: chemical
Association: gene-chemical associations by manual literature curation
Measurement: association by literature curation

Genes (7):
AKT1, FGFR4, IL4, IL5, INSR, MPO, PPARGC1A

Gene set: Oligosaccharides
A compound in which monosaccharide units are joined by glycosidic linkages. The term is commonly used to refer to a defined structure as opposed to a polymer of unspecified length or a homologous mixture. When the linkages are of other types the compounds are regarded as oligosaccharide analogues. (Chemical Entities of Biological Interest Ontology, CHEBI_50699)
Link: http://ctdbase.org/detail.go?type=chem&acc=D009844
